Phenotype: Primary peritoneal carcinoma
Species: Homo sapiens
Database: Human Phenotype Ontology gene annotations
Description: A type of cancer that originates in the peritoneum. It is to be distinguished from metastatic cancer of the peritoneum. Peritoneal cancer can occur anywhere in the abdominal space, and affects the surface of organs contained inside the peritoneum.
Identifier: HP:0030406
Parent terms: is a Neoplasm of the gastrointestinal tract

Genes with this phenotype in their diseases (15):
- PALB2 (partner and localizer of BRCA2): Hereditary breast and/or ovarian cancer syndrome (ORPHA:145, very frequent)
- RAD51D (RAD51 paralog D): Hereditary breast and/or ovarian cancer syndrome (ORPHA:145, very frequent)
- BRIP1 (BRCA1 interacting DNA helicase 1): Hereditary breast and/or ovarian cancer syndrome (ORPHA:145, very frequent)
- ATM (ATM serine/threonine kinase): Hereditary breast and/or ovarian cancer syndrome (ORPHA:145, very frequent)
- TP53 (tumor protein p53): Hereditary breast and/or ovarian cancer syndrome (ORPHA:145, very frequent)
- PTEN (phosphatase and tensin homolog): Hereditary breast and/or ovarian cancer syndrome (ORPHA:145, very frequent)
- BRCA1 (BRCA1 DNA repair associated): Hereditary breast and/or ovarian cancer syndrome (ORPHA:145, very frequent)
- RAD50 (RAD50 double strand break repair protein): Hereditary breast and/or ovarian cancer syndrome (ORPHA:145, very frequent)
- RAD51C (RAD51 paralog C): Hereditary breast and/or ovarian cancer syndrome (ORPHA:145, very frequent)
- RAD51 (RAD51 recombinase): Hereditary breast and/or ovarian cancer syndrome (ORPHA:145, very frequent)
- MRE11 (MRE11 double strand break repair nuclease): Hereditary breast and/or ovarian cancer syndrome (ORPHA:145, very frequent)
- CHEK2 (checkpoint kinase 2): Hereditary breast and/or ovarian cancer syndrome (ORPHA:145, very frequent)
- BARD1 (BRCA1 associated RING domain 1): Hereditary breast and/or ovarian cancer syndrome (ORPHA:145, very frequent)
- NBN (nibrin): Hereditary breast and/or ovarian cancer syndrome (ORPHA:145, very frequent)
- BRCA2 (BRCA2 DNA repair associated): Hereditary breast and/or ovarian cancer syndrome (ORPHA:145, very frequent)
